Organism: Homo sapiens
Source: Harmonizome dataset GeneSigDB Published Gene Signatures
Set type: PubMedID
Association: gene-PubMedID associations by PubMedID of publication reporting gene signature
Measurement: association by data aggregation

Genes (120):
CAV2, ILK, CHN1, KRT18, NTN4, CHRNA2, ENPP2, PIK3R1, ANGPTL2, SLC18A2, RTN1, SFTPA2, DPT, NSF, C19orf48P, CAPG, PEA15, TGFB3, CAMKK2, ADAM9, ODC1, ABCC4, PRDX4, EFEMP1, TACC1,
CLU, FLII, VSNL1, FGF1, KRT17, AGR2, PTGS1, HSPB1, GPX7, KRT14, EFNA1, GJB1, GLYATL1, JAK1, UAP1, KIF13B, TSPAN1, ACSF2, HSD17B4, TGFBR3, AKAP12, IFI27, VWA5A, ANXA6, CAV1,
AOC3, IDH1, INPP5D, CSRP1, KIT, TRPM4, TP53INP1, PENK, ITGA1, NPM1, EFEMP2, LGALS3, CYBA, FOLH1, MTMR3, GLG1, TGFB1I1, ELAPOR1, CRYAB, CCNG2, CCK, PRAC1, CANT1, ESD, FGFR2,
RAB11A, SHTN1, SLC14A1, ANAPC5, MYB, FASN, NDN, S100A6, NME1, LDHB, PTN, WIF1, GPX3, PDLIM1, GJA1, LGALS3BP, NME2, SMAD6, C7, FLNC, DAPK1, MANBAL, GSTM4, COPB2, RFK,
TJP1, OGN, ACADSB, LYPLA1, DES, FAM174B, DCLRE1A, SLC26A2, KRT5, ID4, GSTP1, MAPK6, SERPINB5, SLC12A4, MSRB1, KRT15, ZNF217, FMOD, ENTPD6, CNN1

Set: 15532095-Table3
Study: PMID:15532095
Link: http://genesigdb.org/genesigdb/signaturedetail.jsp?signatureId=15532095-Table3
